Organism: Homo sapiens
Source: Harmonizome dataset GeneRIF Biological Term Annotations
Set type: biological term
Association: gene-biological term associations from literature-supported statements describing functions of genes
Measurement: association by literature curation

Genes (9):
COL1A1, IGHE, MMP9, BAHD1, PRG4, MMP3, CSF2RB, MMP13, MPZ

Gene set: elbow
trait belonging to MESH category Anatomy Category (Database of Genotypes and Phenotypes)
